Phenotype: absent zygomatic bone
Species: Mus musculus
Database: Mouse Genome Informatics, Mammalian Phenotype annotations of single-gene genotypes
Description: absence of the quadrilateral bone that forms the prominence of the cheek
Identifier: MP:0004467
Parent terms: is a abnormal zygomatic bone morphology; is a decreased facial bone number

Genes whose perturbation gives this phenotype (4):
- Pou3f3 (POU domain, class 3, transcription factor 3): Pou3f3<tm1Rmc>/Pou3f3<tm1Rmc> PMID:18697905
- Pdgfra (platelet derived growth factor receptor, alpha polypeptide): Pdgfra<tm2Sor>/Pdgfra<tm2Sor> PMID:9226440; Pdgfra<tm1Sor>/Pdgfra<tm1Sor> PMID:9226440
- Prrx1 (paired related homeobox 1): Prrx1<tm1Tex>/Prrx1<tm1Tex> PMID:7758948
- Foxi3 (forkhead box I3): Foxi3<tm1.2Akg>/Foxi3<tm1.2Akg> PMID:24650709
